Preaxial foot polydactyly
Homo sapiens, DisGeNET, all sources

UMLS: C2112942
Class: Finding

Score 0.1 to 0.3 (10):
MEGF8, FGFR2, GLI3, SMO, RAB23, INPP5E, ZSWIM6, LMBR1, CPLANE1, KIF7
